microRNA set: MIEN1
Species: Homo sapiens
Database: miEAA, NPInter mature

microRNAs (14):
hsa-miR-1306-3p, hsa-miR-130a-3p, hsa-miR-200b-5p, hsa-miR-200c-3p, hsa-miR-221-3p, hsa-miR-23a-3p, hsa-miR-23b-3p, hsa-miR-23c, hsa-miR-335-3p, hsa-miR-342-3p, hsa-miR-429, hsa-miR-491-3p, hsa-miR-532-3p, hsa-miR-744-3p
